Relations of Homo sapiens CFAP45 in curated interaction databases, through Pathway Commons

CFAP45 interacts with BMI1 (IntAct) [PMID 34316702]; ELAVL1 (BioGRID) [PMID 19322201]; ENKUR (IntAct/BioGRID) [PMID 32296183]; GLS (IntAct/BioGRID) [PMID 28514442, 33961781]; H2AX (BioGRID) [PMID 20000738]; OBSL1 (BioGRID) [PMID 31343991]; SAR1B (BioGRID) [PMID 33961781]; TRIO (BioGRID) [PMID 26344197].